Carcinoma, Granular Cell
Homo sapiens, DisGeNET, curated associations

UMLS: C0205644
Class: Neoplastic Process

Associated genes (116):
- TP53 (tumor protein p53): score 0.50; CTD; 3 papers
- ABL1 (ABL proto-oncogene 1, non-receptor tyrosine kinase): score 0.30; CTD; 1 papers
- ALOX5 (arachidonate 5-lipoxygenase): score 0.30; CTD; 1 papers
- ALOX12B (arachidonate 12-lipoxygenase, 12R type): score 0.30; CTD; 1 papers
- APC (APC regulator of Wnt signaling pathway): score 0.30; CTD; 2 papers
- BIRC5 (baculoviral IAP repeat containing 5): score 0.30; CTD; 1 papers
- APOA1 (apolipoprotein A1): score 0.30; CTD; 1 papers
- APOE (apolipoprotein E): score 0.30; CTD; 1 papers
- AZGP1 (alpha-2-glycoprotein 1, zinc-binding): score 0.30; CTD; 1 papers
- CCND1 (cyclin D1): score 0.30; CTD; 1 papers
- BCL2 (BCL2 apoptosis regulator): score 0.30; CTD; 1 papers
- CEACAM1 (CEA cell adhesion molecule 1): score 0.30; CTD; 1 papers
- CA1 (carbonic anhydrase 1): score 0.30; CTD; 1 papers
- CA2 (carbonic anhydrase 2): score 0.30; CTD; 1 papers
- DDR1 (discoidin domain receptor tyrosine kinase 1): score 0.30; CTD; 1 papers
- CASP8 (caspase 8): score 0.30; CTD; 1 papers
- RUNX3 (RUNX family transcription factor 3): score 0.30; CTD; 1 papers
- CDKN1C (cyclin dependent kinase inhibitor 1C): score 0.30; CTD; 1 papers
- CDKN2A (cyclin dependent kinase inhibitor 2A): score 0.30; CTD; 1 papers
- CKB (creatine kinase B): score 0.30; CTD; 1 papers
- CCN2 (cellular communication network factor 2): score 0.30; CTD; 1 papers
- CTNNB1 (catenin beta 1): score 0.30; CTD; 3 papers
- CYP2A6 (cytochrome P450 family 2 subfamily A member 6): score 0.30; CTD; 1 papers
- CYP2E1 (cytochrome P450 family 2 subfamily E member 1): score 0.30; CTD; 1 papers
- CYP19A1 (cytochrome P450 family 19 subfamily A member 1): score 0.30; CTD; 1 papers
- CYP26A1 (cytochrome P450 family 26 subfamily A member 1): score 0.30; CTD; 1 papers
- DAPK1 (death associated protein kinase 1): score 0.30; CTD; 1 papers
- ACE (angiotensin I converting enzyme): score 0.30; CTD; 1 papers
- DNMT1 (DNA methyltransferase 1): score 0.30; CTD; 1 papers
- EEF2 (eukaryotic translation elongation factor 2): score 0.30; CTD; 1 papers
- EGF (epidermal growth factor): score 0.30; CTD; 1 papers
- EGFR (epidermal growth factor receptor): score 0.30; CTD; 5 papers
- ENO1 (enolase 1): score 0.30; CTD; 1 papers
- ERBB2 (erb-b2 receptor tyrosine kinase 2): score 0.30; CTD; 2 papers
- ESR1 (estrogen receptor 1): score 0.30; CTD; 2 papers
- ESR2 (estrogen receptor 2): score 0.30; CTD; 1 papers
- EFEMP1 (EGF-like fibulin extracellular matrix protein 1): score 0.30; CTD; 1 papers
- FGF9 (fibroblast growth factor 9): score 0.30; CTD; 1 papers
- MTOR (mechanistic target of rapamycin kinase): score 0.30; CTD; 1 papers
- GAST (gastrin): score 0.30; CTD; 1 papers
- GAGE1 (G antigen 1): score 0.30; CTD; 1 papers
- GPX3 (glutathione peroxidase 3): score 0.30; CTD; 1 papers
- GRB7 (growth factor receptor bound protein 7): score 0.30; CTD; 1 papers
- HOXA10 (homeobox A10): score 0.30; CTD; 1 papers
- HSPA8 (heat shock protein family A (Hsp70) member 8): score 0.30; CTD; 1 papers
- HSPD1 (heat shock protein family D (Hsp60) member 1): score 0.30; CTD; 1 papers
- ID3 (inhibitor of DNA binding 3): score 0.30; CTD; 1 papers
- IFNA1 (interferon alpha 1): score 0.30; CTD; 1 papers
- IL1B (interleukin 1 beta): score 0.30; CTD; 1 papers
- CXCL8 (C-X-C motif chemokine ligand 8): score 0.30; CTD; 1 papers
- KCNQ1 (potassium voltage-gated channel subfamily Q member 1): score 0.30; CTD; 1 papers
- KDR (kinase insert domain receptor): score 0.30; CTD; 1 papers
- KRAS (KRas proto-oncogene, GTPase): score 0.30; CTD; 3 papers
- KRT8 (keratin 8): score 0.30; CTD; 1 papers
- MET (MET proto-oncogene, receptor tyrosine kinase): score 0.30; CTD; 2 papers
- MKI67 (marker of proliferation Ki-67): score 0.30; CTD; 1 papers
- KMT2A (lysine methyltransferase 2A): score 0.30; CTD; 1 papers
- MMP14 (matrix metallopeptidase 14): score 0.30; CTD; 1 papers
- MPP1 (MAGUK p55 scaffold protein 1): score 0.30; CTD; 1 papers
- MUC2 (mucin 2, oligomeric mucus/gel-forming): score 0.30; CTD; 1 papers
- MYC (MYC proto-oncogene, bHLH transcription factor): score 0.30; CTD; 1 papers
- NFKB1 (nuclear factor kappa B subunit 1): score 0.30; CTD; 1 papers
- NOS3 (nitric oxide synthase 3): score 0.30; CTD; 1 papers
- NPPA (natriuretic peptide A): score 0.30; CTD; 1 papers
- OGG1 (8-oxoguanine DNA glycosylase): score 0.30; CTD; 1 papers
- PAWR (pro-apoptotic WT1 regulator): score 0.30; CTD; 1 papers
- PCNA (proliferating cell nuclear antigen): score 0.30; CTD; 1 papers
- PGAM1 (phosphoglycerate mutase 1): score 0.30; CTD; 1 papers
- PGR (progesterone receptor): score 0.30; CTD; 1 papers
- PHB1 (prohibitin 1): score 0.30; CTD; 1 papers
- SERPINA1 (serpin family A member 1): score 0.30; CTD; 1 papers
- PIK3CA (phosphatidylinositol-4,5-bisphosphate 3-kinase catalytic subunit alpha): score 0.30; CTD; 1 papers
- PLAU (plasminogen activator, urokinase): score 0.30; CTD; 1 papers
- PPARG (peroxisome proliferator activated receptor gamma): score 0.30; CTD; 1 papers
- PRKD1 (protein kinase D1): score 0.30; CTD; 1 papers
- PRL (prolactin): score 0.30; CTD; 1 papers
- PTEN (phosphatase and tensin homolog): score 0.30; CTD; 1 papers
- PTGER1 (prostaglandin E receptor 1): score 0.30; CTD; 1 papers
- PTGS2 (prostaglandin-endoperoxide synthase 2): score 0.30; CTD; 2 papers
- PTPN11 (protein tyrosine phosphatase non-receptor type 11): score 0.30; CTD; 1 papers
- RARB (retinoic acid receptor beta): score 0.30; CTD; 1 papers
- ROBO1 (roundabout guidance receptor 1): score 0.30; CTD; 1 papers
- SMARCC1 (SWI/SNF related BAF chromatin remodeling complex subunit C1): score 0.30; CTD; 1 papers
- SOD2 (superoxide dismutase 2): score 0.30; CTD; 1 papers
- SPP1 (secreted phosphoprotein 1): score 0.30; CTD; 2 papers
- STAT3 (signal transducer and activator of transcription 3): score 0.30; CTD; 2 papers
- STAT5A (signal transducer and activator of transcription 5A): score 0.30; CTD; 2 papers
- STK11 (serine/threonine kinase 11): score 0.30; CTD; 1 papers
- SYCP1 (synaptonemal complex protein 1): score 0.30; CTD; 1 papers
- TCF7L2 (transcription factor 7 like 2): score 0.30; CTD; 1 papers
- TGFB1 (transforming growth factor beta 1): score 0.30; CTD; 1 papers
- TNF (tumor necrosis factor): score 0.30; CTD; 2 papers
- TPM3 (tropomyosin 3): score 0.30; CTD; 1 papers
- TYRP1 (tyrosinase related protein 1): score 0.30; CTD; 1 papers
- UGT2B17 (UDP glucuronosyltransferase family 2 member B17): score 0.30; CTD; 1 papers
- VEGFA (vascular endothelial growth factor A): score 0.30; CTD; 1 papers
- NCOA3 (nuclear receptor coactivator 3): score 0.30; CTD; 1 papers
- ARID1A (AT-rich interaction domain 1A): score 0.30; CTD; 1 papers
- TP63 (tumor protein p63): score 0.30; CTD; 1 papers
- TNFRSF10A (TNF receptor superfamily member 10a): score 0.30; CTD; 1 papers
- NR1I2 (nuclear receptor subfamily 1 group I member 2): score 0.30; CTD; 1 papers
- SELENBP1 (selenium binding protein 1): score 0.30; CTD; 2 papers
- CYP7B1 (cytochrome P450 family 7 subfamily B member 1): score 0.30; CTD; 1 papers
- MSLN (mesothelin): score 0.30; CTD; 1 papers
- RAMP2 (receptor activity modifying protein 2): score 0.30; CTD; 1 papers
- RASSF1 (Ras association domain family member 1): score 0.30; CTD; 1 papers
- PYCARD (PYD and CARD domain containing): score 0.30; CTD; 1 papers
- PLCE1 (phospholipase C epsilon 1): score 0.30; CTD; 1 papers
- GMPR2 (guanosine monophosphate reductase 2): score 0.30; CTD; 1 papers
- GHRL (ghrelin and obestatin prepropeptide): score 0.30; CTD; 1 papers
- KRT20 (keratin 20): score 0.30; CTD; 1 papers
- GKN1 (gastrokine 1): score 0.30; CTD; 1 papers
- KMT2C (lysine methyltransferase 2C): score 0.30; CTD; 1 papers
- HRH4 (histamine receptor H4): score 0.30; CTD; 1 papers
- FAT4 (FAT atypical cadherin 4): score 0.30; CTD; 1 papers
- VTI1A (vesicle transport through interaction with t-SNAREs 1A): score 0.30; CTD; 1 papers
